# L-phenylalanine N-monooxygenase activity

Organism: Arabidopsis thaliana
Source: Gene Ontology annotations
Aspect: molecular function
Evidence codes: IEA electronic annotation

Catalysis of the reaction: L-phenylalanine + 2 NADPH + 2 O2 + 2 H+ = (E)-phenylacetaldehyde oxime + 2 NADP + 3 H2O + carbon dioxide.

Genes annotated directly (1):
- CYP79A2 (phenylalanine N-monooxygenase-like protein): enables, IEA

Identifier: GO:0102684
Parent terms: is a oxidoreductase activity, acting on paired donors, with incorporation or reduction of molecular oxygen, reduced flavin or flavoprotein as one donor, and incorporation of one atom of oxygen
